intracellular signaling cassette
Mus musculus, Gene Ontology annotations

An intracellular signaling module that is part of larger signaling pathways that can be initiated either intracellularly or by cell surface receptors. Intracellular signaling cassettes are discrete signaling units that are often shared by multiple signaling pathways.

Identifier: GO:0141124
Synonyms: intracellular signaling cascade; intracellular signaling module
Parent terms: is a intracellular signal transduction
Child terms with annotated genes: MAPK cascade (187); canonical NF-kappaB signal transduction (72); small GTPase-mediated signal transduction (243); calcium-mediated signaling (161); nitric oxide-cGMP-mediated signaling (14); non-canonical NF-kappaB signal transduction (35); phosphatidylinositol 3-kinase/protein kinase B signal transduction (88); SMAD protein signal transduction (28); integrated stress response signaling (20); cAMP/PKA signal transduction (23); phospholipase C/protein kinase C signal transduction (6)
Aspect: biological process
Further genes annotated only to more specific terms: 781
Evidence codes: IDA direct assay; IEA electronic annotation; IGI genetic interaction; ISO sequence orthology

Genes annotated directly (6):
- Fabp1 (fatty acid binding protein 1, liver): acts upstream of or within, IDA PMID:29317465; IGI with Plin5 PMID:29317465
- Nfkb2 (nuclear factor of kappa light polypeptide gene enhancer in B cells 2, p49/p100): involved in, IEA
- Pdpk1 (3-phosphoinositide dependent protein kinase 1): involved in, IEA
- Plin5 (perilipin 5): acts upstream of or within, IDA PMID:29317465; IGI with Fabp1 PMID:29317465
- Rasd1 (RAS, dexamethasone-induced 1): involved in, ISO; IEA
- Traf6 (TNF receptor-associated factor 6): involved in, IEA
